Set: PMC6607389 F3
Species: Homo sapiens
Database: Enrichr library PFOCR Pathways 2023
Study: PMC6607389
Set type: genes read from a pathway figure of a published paper
Resource: https://pfocr.wikipathways.org/

Genes (199):
COL5A1, CES1D, PIGR, SFRP4, RAMP1, HSPB8, S100A4, WNT11, AKR1C18, CAPS, SLPI, MSLN, DSG3, SLC12A2, REG4, TNNC2, TNS1, GPC1, PLAAT4, TAGLN, BGN, CACNG4, PBK, CXCL3, FLNA,
REG1B, TNFRSF10B, CXCL11, FHL1, EMILIN1, CES1, TPM2, H2BC21, CES3, ASPN, CST1, MLXIPL, REG3B, GNLY, FABP3, DES, UCHL1, CALB2, GNG4, CXCL1, KRT17, PLN, PLAAT3, LMOD1, MAPRE3,
FKBP10, CXCL9, SERPINA1A, MMP11, NKD2, SYT1, TNNC1, SERPINE2, DKK1, FBLN1, CCL5, THBS4, CD74, TSC22D3, NKD1, CYB5B, RBP4, UBD, PDX1, SYT7, CDKN2A, FOS, IGLL1, CXCL10, LTBP3,
REG3A, COL10A1, H2-EA, CES3B, CCL4L2, CASP1, COL9A3, AOC3, 2300002M23RIK, SYNM, FOXA1, MFAP2, LTBP1, HLA-DRA, VIP, IDO1, GGT7, CDKN1C, NES, MGP, MYH11, PPL, HSPH1, OLFM4, TYMS,
H2BC5, CCL25, GBP1, REG1A, NTSR1, DEFA6, MMP14, LGR6, TNFRSF10A, ITLN1, GZMA, PRSS8, DHRS12, SERPINA1E, HTRA1, ZC3H12A, SLC14A1, AGPAT5, C6orf15, HSPA1A, HTRA3, GZMB, EEF1A2, SULT2B1, SPARCL1,
ATOH1, ELN, CHP2, MUC20, GBP3, CRYAB, HLA-DRB5, GBP4, CCL4, LRRC26, BMP7, FOXQ1, QPRT, CDCA2, H2BC27, MAGEA6, FOLR1, H2AC23, ARHGEF25, CTSF, H2AC6, ACTG2, PPP1R14A, FAS, SERPINA1D,
MOGAT3, FADS2, DEFA5, IL1B, H2-EB1, MUC5B, SERPINA1, ACTA2, PTK7, CAB39L, MEGF6, TIMP1, MYL9, CNN1, GRP, PRELP, RGCC, ISLR, HSPB7, TNFRSF11A, PDLIM4, SERPINA1C, ANXA9, AQP1, CRABP2,
MXRA8, CXCL2, REG2, EPB41L1, CST2, SLC2A1, COMP, MFAP4, HSPB1, ST6GALNAC1, AKR1C3, GSR, MYLK, FREM1, IGLL5, FSTL3, NOS2, EDN1, TIMP2, CES3A, SERPINA1B, FNDC1, B3GNT6, KISS1
